Relations of Homo sapiens WASF1 in MSigDB transcription factor motif sets, through Pathway Commons

WASF1 has its expression controlled by FOXO4; LEF1; MAZ; PAX5; SP1.